Phenotype: Abnormality on pulmonary function testing
Species: Homo sapiens
Database: Human Phenotype Ontology gene annotations
Description: Any anomaly measure by pulmonary function testing, which includes spirometry, measures of diffusing capacity, and plethysmography.
Identifier: HP:0030878
Synonyms: Abnormal pulmonary function test
Parent terms: is a Abnormal respiratory system physiology
Child terms with annotated genes: Restrictive ventilatory defect (96); Reduced vital capacity (18); Reduced FEV1/FVC ratio (8); Reduced forced vital capacity (43); Reduced forced expiratory volume in one second (31); Decreased forced expiratory flow 25-75% (4); Abnormal RV/TLC ratio (1); Abnormal DLCO (28)

Genes with this phenotype in their diseases (46):
- ACTA1 (actin alpha 1, skeletal muscle): Rigid spine syndrome (ORPHA:97244, frequent)
- AKT1 (AKT serine/threonine kinase 1): Meningioma (ORPHA:2495, very rare)
- ANG (angiogenin): Amyotrophic lateral sclerosis (ORPHA:803, frequent)
- ANXA11 (annexin A11): Amyotrophic lateral sclerosis (ORPHA:803, frequent)
- ATXN2 (ataxin 2): Amyotrophic lateral sclerosis (ORPHA:803, frequent)
- BAP1 (BRCA1 associated deubiquitinase 1): Meningioma (ORPHA:2495, very rare)
- CCNF (cyclin F): Amyotrophic lateral sclerosis (ORPHA:803, frequent)
- CFAP410 (cilia and flagella associated protein 410): Amyotrophic lateral sclerosis (ORPHA:803, frequent)
- CHCHD10 (coiled-coil-helix-coiled-coil-helix domain containing 10): Amyotrophic lateral sclerosis (ORPHA:803, frequent)
- CHMP2B (charged multivesicular body protein 2B): Amyotrophic lateral sclerosis (ORPHA:803, frequent)
- DAO (D-amino acid oxidase): Amyotrophic lateral sclerosis (ORPHA:803, frequent)
- DCTN1 (dynactin subunit 1): Amyotrophic lateral sclerosis (ORPHA:803, frequent)
- ERBB4 (erb-b2 receptor tyrosine kinase 4): Amyotrophic lateral sclerosis (ORPHA:803, frequent)
- FIG4 (FIG4 phosphoinositide 5-phosphatase): Amyotrophic lateral sclerosis (ORPHA:803, frequent)
- FUS (FUS DNA/RNA binding protein): Amyotrophic lateral sclerosis (ORPHA:803, frequent)
- GLE1 (GLE1 RNA export mediator): Amyotrophic lateral sclerosis (ORPHA:803, frequent)
- GLT8D1 (glycosyltransferase 8 domain containing 1): Amyotrophic lateral sclerosis (ORPHA:803, frequent)
- HLA-DPB1 (major histocompatibility complex, class II, DP beta 1): Chronic beryllium disease (ORPHA:133, frequent)
- HNRNPA1 (heterogeneous nuclear ribonucleoprotein A1): Amyotrophic lateral sclerosis (ORPHA:803, frequent)
- LRP12 (LDL receptor related protein 12): Amyotrophic lateral sclerosis (ORPHA:803, frequent)
- MATR3 (matrin 3): Amyotrophic lateral sclerosis (ORPHA:803, frequent)
- NEFH (neurofilament heavy chain): Amyotrophic lateral sclerosis (ORPHA:803, frequent)
- NEK1 (NIMA related kinase 1): Amyotrophic lateral sclerosis (ORPHA:803, frequent)
- NF2 (NF2, moesin-ezrin-radixin like (MERLIN) tumor suppressor): Meningioma (ORPHA:2495, very rare)
- OPTN (optineurin): Amyotrophic lateral sclerosis (ORPHA:803, frequent)
- PDGFB (platelet derived growth factor subunit B): Meningioma (ORPHA:2495, very rare)
- PFN1 (profilin 1): Amyotrophic lateral sclerosis (ORPHA:803, frequent)
- PIK3CA (phosphatidylinositol-4,5-bisphosphate 3-kinase catalytic subunit alpha): Meningioma (ORPHA:2495, very rare)
- PRPH (peripherin): Amyotrophic lateral sclerosis (ORPHA:803, frequent)
- SELENON (selenoprotein N): Rigid spine syndrome (ORPHA:97244, frequent)
- SMARCB1 (SWI/SNF related BAF chromatin remodeling complex subunit B1): Meningioma (ORPHA:2495, very rare)
- SMARCE1 (SWI/SNF related BAF chromatin remodeling complex subunit E1): Meningioma (ORPHA:2495, very rare)
- SMO (smoothened, frizzled class receptor): Meningioma (ORPHA:2495, very rare)
- SOD1 (superoxide dismutase 1): Amyotrophic lateral sclerosis (ORPHA:803, frequent)
- SQSTM1 (sequestosome 1): Amyotrophic lateral sclerosis (ORPHA:803, frequent)
- SUFU (SUFU negative regulator of hedgehog signaling): Meningioma (ORPHA:2495, very rare)
- TAF15 (TATA-box binding protein associated factor 15): Amyotrophic lateral sclerosis (ORPHA:803, frequent)
- TARDBP (TAR DNA binding protein): Amyotrophic lateral sclerosis (ORPHA:803, frequent)
- TBK1 (TANK binding kinase 1): Amyotrophic lateral sclerosis (ORPHA:803, frequent)
- TERT (telomerase reverse transcriptase): Meningioma (ORPHA:2495, very rare)
- TRAF7 (TNF receptor associated factor 7): Meningioma (ORPHA:2495, very rare)
- TREM2 (triggering receptor expressed on myeloid cells 2): Amyotrophic lateral sclerosis (ORPHA:803, frequent)
- UBQLN2 (ubiquilin 2): Amyotrophic lateral sclerosis (ORPHA:803, frequent)
- UNC13A (unc-13 homolog A): Amyotrophic lateral sclerosis (ORPHA:803, frequent)
- VAPB (VAMP associated protein B and C): Amyotrophic lateral sclerosis (ORPHA:803, frequent)
- VCP (valosin containing protein): Amyotrophic lateral sclerosis (ORPHA:803, frequent)

Further genes annotated to more specific terms (169):
ABCA3, ABCC6, ABCD3, ACP5, ACTN2, ADAMTSL2, ADSS1, ALMS1, ARSB, ATP11A, B3GALT6, BAG3, BICD2, BORCS8, BTNL2, CEACAM3, CEACAM6, CFTR, CLCA4, COL2A1, COL6A2, COPA, CRPPA, CSF2RA, CSF2RB,
CTLA4, DCTN4, DDR2, DKC1, DLK1, DMD, DNAH11, DNAH9, DNASE1L3, DNMT3B, DOCK11, DOK7, DPP9, DSP, DUX4, DUX4L1, EDNRA, EIF2AK4, EMD, ENG, FAM111B, FAM13A, FARSA, FBN1, FCGR2A,
FGFR3, FKRP, FLNB, FLVCR1, FRG1, GALNS, GCLC, GDAP1, GGPS1, GIPC1, GLB1, GNPTAB, GSTM3, HCK, HES7, HFE, HLA-B, HLA-DPA1, HLA-DRB1, HMGCS1, HMOX1, HPS1, HPS4, HSPB8, IKZF1,
ITCH, ITPR3, JAG2, JPH1, KBTBD13, KCNN4, KLHL41, LTBP3, MAP3K20, MCIDAS, MEG3, MEGF10, MESP2, MIF, MT-TL1, MT-TL2, MT-TN, MT-TS1, MUC5B, MYH7, MYO1H, MYOT, MYPN, NAA10, NDUFAF6,
NEB, NEK10, NKX2-1, NLRP3, NOTCH2NLC, NUTM2B-AS1, PABPN1, PARN, PIEZO2, PLOD1, POGLUT1, POT1, PRTN3, PTPN22, PUS1, PYROXD1, RFC4, RILPL1, RNF168, RNU4ATAC, RPA1, RTEL1, RTL1, SBF2, SCNN1A,
SCNN1B, SCNN1G, SERPINA1, SFTPA1, SFTPA2, SFTPC, SGCG, SLC11A1, SLC12A6, SLC25A21, SLC26A9, SLC34A2, SLC6A14, SLC9A3, SMCHD1, SMPD1, SNUPN, SOX17, STAC3, STK36, STN1, STX1A, SYNE1, SYT2, TERC,
TGFB1, TINF2, TNNC2, TNNT1, TOR1A, TOR1AIP1, TPM2, TPM3, TRAPPC11, TRIM63, TRIP4, TSC1, TSC2, TTN, UNC45B, WDR19, WFDC2, XYLT1, XYLT2
